GO term: ribonucleotide excision repair
Species: Macaca mulatta
Database: Gene Ontology annotations
Description: The pathway by which a ribonucleotide is removed from DNA and replaced by a deoxyribonucleotide. The ribonucleotide is incised by RNase H2, and further excised by an endonuclease. The resulting 1 nt gap is then repaired by DNA polymerase and DNA ligase.
Identifier: GO:1990516
Parent terms: is a mismatch repair involved in maintenance of fidelity involved in DNA-dependent DNA replication
Aspect: biological process
Evidence codes: IBA biological aspect of ancestor

Genes annotated directly (1):
- RNASEH2A (ribonuclease H2 subunit A): involved in, IBA
